# GOBP_NEGATIVE_REGULATION_OF_PHOSPHATIDYLINOSITOL_3_KINASE_PROTEIN_KINASE_B_SIGNAL_TRANSDUCTION

Organism: Homo sapiens
Source: MSigDB 2026.2.Hs, GO biological process

negative regulation of phosphatidylinositol 3-kinase/protein kinase B signal transduction

Members (68):
- AIM2 (absent in melanoma 2)
- ARRB2 (arrestin beta 2)
- BANK1 (B cell scaffold protein with ankyrin repeats 1)
- CIB1 (calcium and integrin binding 1)
- CRYBA1 (crystallin beta A1)
- DAB2IP (DAB2 interacting protein)
- DAG1 (dystroglycan 1)
- DDIT3 (DNA damage inducible transcript 3)
- DRD2 (dopamine receptor D2)
- DRD3 (dopamine receptor D3)
- EPHA7 (EPH receptor A7)
- FKBP5 (FKBP prolyl isomerase 5)
- FLCN (folliculin)
- GPER1 (G protein-coupled estrogen receptor 1)
- HLA-G (major histocompatibility complex, class I, G)
- HYAL2 (hyaluronidase 2)
- INPP5E (inositol polyphosphate-5-phosphatase E)
- INPP5K (inositol polyphosphate-5-phosphatase K)
- KLF4 (KLF transcription factor 4)
- LEMD2 (LEM domain nuclear envelope protein 2)
- MAGI2 (membrane associated guanylate kinase, WW and PDZ domain containing 2)
- MIR145 (microRNA 145)
- MIR146A (microRNA 146a)
- MIR206 (microRNA 206)
- MIR20A (microRNA 20a)
- MIR29A (microRNA 29a)
- MIR29B1 (microRNA 29b-1)
- MIR29C (microRNA 29c)
- MIR34A (microRNA 34a)
- MIR34B (microRNA 34b)
- MIR34C (microRNA 34c)
- MIR375 (microRNA 375)
- MIR449A (microRNA 449a)
- MIRLET7F1 (microRNA let-7f-1)
- MMP3 (matrix metallopeptidase 3)
- MSTN (myostatin)
- MUL1 (mitochondrial E3 ubiquitin protein ligase 1)
- NHERF1 (NHERF family PDZ scaffold protein 1)
- NLRC3 (NLR family CARD domain containing 3)
- NOP53 (NOP53 ribosome biogenesis factor)
- OTUD3 (OTU deubiquitinase 3)
- PDCD6 (programmed cell death 6)
- PHLDA3 (pleckstrin homology like domain family A member 3)
- PHLPP1 (PH domain and leucine rich repeat protein phosphatase 1)
- PIK3CB (phosphatidylinositol-4,5-bisphosphate 3-kinase catalytic subunit beta)
- PIK3IP1 (phosphoinositide-3-kinase interacting protein 1)
- PIP5KL1 (phosphatidylinositol-4-phosphate 5-kinase like 1)
- PLEKHA1 (pleckstrin homology domain containing A1)
- PLK3 (polo like kinase 3)
- PPARA (peroxisome proliferator activated receptor alpha)
- PPP2CA (protein phosphatase 2 catalytic subunit alpha)
- PPP2R1A (protein phosphatase 2 scaffold subunit Aalpha)
- PTEN (phosphatase and tensin homolog)
- PTPN1 (protein tyrosine phosphatase non-receptor type 1)
- PTPRJ (protein tyrosine phosphatase receptor type J)
- RACK1 (receptor for activated C kinase 1)
- RUBCN (rubicon autophagy regulator)
- SFRP5 (secreted frizzled related protein 5)
- SH2B3 (SH2B adaptor protein 3)
- SIRT1 (sirtuin 1)
- SIRT7 (sirtuin 7)
- STAMBP (STAM binding protein)
- THEM4 (thioesterase superfamily member 4)
- TREM2 (triggering receptor expressed on myeloid cells 2)
- TSC2 (TSC complex subunit 2)
- TWIST1 (twist family bHLH transcription factor 1)
- USP49 (ubiquitin specific peptidase 49)
- WDR91 (WD repeat domain 91)

Exact source: GO:0051898
